# NCI-H2141

Organism: Homo sapiens
Source: Harmonizome dataset COSMIC Cell Line Gene CNV Profiles
Set type: cell line
Association: gene-cell line associations by copy number variation of gene across cell lines
Measurement: copy number variation by microarray

disease: carcinoma; small cell lung cancer (lung primary) (Cell Line Ontology, CLO_0008058)

High copy number (5):
MFSD2A PPIE OXCT2 BMP8B TRIT1

Low copy number (6):
KRT16P1 UGT2B15 ZNF705A FAM66A LOC649352 ALG1L2
